SIN3A
Homo sapiens, Enrichr library Transcription Factor PPIs

Set type: proteins that physically interact with the named protein or belong to its complex

Genes (214):
ACO2, ADD1, AHCYL1, ALL1, APEX1, AR, ARID1A, ARID4A, ARID4B, ASH2L, BAZ1B, BCL6, BCL6B, BRMS1, BRMS1L, CABIN1, CBFA2T2, CDK2, CEBPB, CHD3, CHD4, COPS2, CSNK2A1, CSNK2A2, CTBP1,
CTCF, CYP4V2, DACH1, DDX20, DHX30, E2F4, EFCAB6, ELK1, EPAS1, ESR1, ESR2, ETV6, GATAD2A, GLI1, GLI3, GON4L, GPS2, GRK5, GSK3B, HBP1, HCFC1, HDAC1, HDAC2, HDAC3, HDAC4,
HDAC5, HDAC6, HDAC7, HDAC9, HEY2, HINT1, HSP90AA1, HTT, ID2, IGBP1, IKZF1, IKZF2, IKZF3, IKZF4, ING1, ING2, IRF5, ISG15, KDM1A, KDM2B, KDM5B, KLF1, KLF10, KLF11, KLF13,
KLF16, KLF9, LIN37, LRCH4, MAD1L1, MAF, MAPK14, MBD2, MBD3, MBD3L1, MBD4, MECP2, MEN1, MKX, MNT, MORF4, MORF4L1, MORF4L2, MTA1, MTA2, MXD1, MXD3, MXD4, MXI1, MYB,
NANOG, NCOR1, NCOR2, NFKB1, NFKB2, NFX1, NHERF2, NONO, NOTCH2, NR0B2, NR2C1, NR2E3, NR4A2, NSD2, OGA, OGT, PA2G4, PDCD2, PDLIM5, PER1, PER2, PFDN5, PFN2, PHB1, PHF12,
PML, PRMT5, PTMA, RAN, RB1, RBBP4, RBBP7, RBP1, RBPJ, REL, RELA, RELB, REST, RLIM, RPL21, RUNX1, RUNX1T1, RXRA, S100A10, SAP130, SAP18, SAP25, SAP30, SAP30L, SATB1,
SEC22B, SEPTIN11, SETDB1, SF1, SFPQ, SHH, SIN3B, SKI, SKIL, SMAD3, SMAD4, SMARCA2, SMARCA4, SMARCA5, SMARCAD1, SMARCB1, SMARCC1, SMARCC2, SMARCE1, SMN1, SNAI1, SNAI2, SNAI3, SNCA, SNW1,
SOX2, SP1, SP3, SPI1, STRA13, SUDS3, SUFU, SUMO1, SUMO2, SYT1, TAB2, TADA2A, TAF1, TAF6, TAF9, TAL1, TAT, TBL1X, TBP, TCF3, TET1, TET2, TFCP2, TFCP2L1, TGIF1,
THADA, THAP11, THRA, TOM1L2, TOPORS, TP53, TRIM28, TTLL12, UBC, VDR, YY1, ZBTB16, ZBTB4, ZBTB7A
